Lung Melanoma
Homo sapiens, DisGeNET, all sources

UMLS: C1708773
Class: Neoplastic Process

Score below 0.1, mostly text-mined (12):
BRAF, DCT, IKBKB, LGALS3, TNF, TNFSF12, ZWINT, TNFRSF12A, ZNF654, ANKRD36B, AZIN2, GADL1
